Organism: Nakaseomyces glabratus CBS 138
Source: Gene Ontology annotations
Aspect: biological process
Evidence codes: IEA electronic annotation

Genes annotated directly (2):
- CAGL0B02794g: acts upstream of or within, IEA
- CAGL0K05027g: acts upstream of or within, IEA

GO term: 'de novo' AMP biosynthetic process
The chemical reactions and pathways resulting in the formation of adenosine monophosphate (AMP) from inosine 5'-monophosphate (IMP).
Identifier: GO:0044208
Parent terms: is a AMP biosynthetic process
